Organism: Danio rerio
Source: Alliance of Genome Resources disease annotations
Evidence codes: IEA electronic annotation

Associated genes (1):
- tp53 (tumor protein p53): implicated via orthology, IEA based on TP53 (Hsa), Trp53 (Mmu)

Disease: Li-Fraumeni syndrome 1
A Li-Fraumeni syndrome that has material basis in heterozygous mutation in the TP53 gene on chromosome 17p13.1.
Identifier: DOID:0111503
Synonyms: LFS1
Parent terms: is a Li-Fraumeni syndrome
